Organism: Homo sapiens
Source: Enrichr library GO Biological Process 2026
Set type: genes annotated to a Gene Ontology biological process
Resource: http://www.geneontology.org/

Genes (12):
- CARD9 (caspase recruitment domain family member 9)
- CLEC6A (C-type lectin domain containing 6A)
- CLEC7A (C-type lectin domain containing 7A)
- IL12B (interleukin 12B)
- IL12RB1 (interleukin 12 receptor subunit beta 1)
- IL23A (interleukin 23 subunit alpha)
- IL23R (interleukin 23 receptor)
- MALT1 (MALT1 paracaspase)
- NFKBID (NFKB inhibitor delta)
- NFKBIZ (NFKB inhibitor zeta)
- NLRP10 (NLR family pyrin domain containing 10)
- PRKCQ (protein kinase C theta)

Gene list: Positive Regulation of T-helper 17 Type Immune Response (GO:2000318)
